# ergosteryl 3-beta-D-glucoside catabolic process

Organism: Saccharomyces cerevisiae S288C
Source: Gene Ontology annotations
Aspect: biological process
Evidence codes: IBA biological aspect of ancestor; IMP mutant phenotype

The chemical reactions and pathways resulting in the breakdown of ergosteryl 3-beta-D-glucoside.

Genes annotated directly (1):
- EGH1 (hydrolase): involved in, IMP PMID:26116408; IBA

Identifier: GO:1904462
Synonyms: ergosteryl 3-beta-D-glucoside breakdown; ergosteryl 3-beta-D-glucoside catabolism; ergosteryl 3-beta-D-glucoside degradation
Parent terms: is a steroid catabolic process; is a saponin catabolic process; is a beta-glucoside catabolic process
